SNORD37 (Homo sapiens): relations recorded in curated interaction databases

SNORD37 interacts with RNA28S5 (IntAct) [PMID 27184079].